a4b7 Integrin signaling
Homo sapiens, Harmonizome dataset PID Pathways

Link: http://public.ndexbio.org/#/network/6e798e11-6186-11e5-8ac5-06603eb7f303
Set type: pathway
Association: protein-pathway associations from curated pathways
Measurement: association by literature curation

Genes (8):
- CD44 (CD44 molecule (IN blood group))
- ITGA4 (integrin subunit alpha 4)
- ITGB1 (integrin subunit beta 1)
- ITGB7 (integrin subunit beta 7)
- MADCAM1 (mucosal vascular addressin cell adhesion molecule 1)
- PXN (paxillin)
- RHOA (ras homolog family member A)
- VCAM1 (vascular cell adhesion molecule 1)
